Gene set: Motor Cortex-cluster-RORB+ RPRM+ Layer 3-5 Glutamatergic Neuron
Species: Homo sapiens
Database: Enrichr library Azimuth 2023
Set type: marker genes of a cell type
Resource: https://azimuth.hubmapconsortium.org/

Genes (9):
CCK, FSTL4, IPCEF1, RORB, RPRM, RXFP1, SEMA3E, SLC9A9, SPARCL1
